Organism: Homo sapiens
Source: Harmonizome dataset DisGeNET Gene-Disease Associations
Set type: disease
Association: gene-disease associations curated from genetic association studies
Measurement: genetic association by data aggregation from genome-wide association and other genetic association studies

Genes (18):
- PITX2 (paired like homeodomain 2)
- COL8A2 (collagen type VIII alpha 2 chain)
- GPT (glutamic--pyruvic transaminase)
- GPR162 (G protein-coupled receptor 162)
- CSN3 (casein kappa)
- TGFBI (transforming growth factor beta induced)
- CAD (carbamoyl-phosphate synthetase 2, aspartate transcarbamylase, and dihydroorotase)
- BRCA1 (BRCA1 DNA repair associated)
- CLU (clusterin)
- ZEB1 (zinc finger E-box binding homeobox 1)
- APOB (apolipoprotein B)
- SLC12A4 (solute carrier family 12 member 4)
- APOA1 (apolipoprotein A1)
- APOA2 (apolipoprotein A2)
- IRS1 (insulin receptor substrate 1)
- LCAT (lecithin-cholesterol acyltransferase)
- TCF4 (transcription factor 4)
- PTPRG (protein tyrosine phosphatase receptor type G)

Gene set: Fish-Eye Disease
Fish eye disease (FED) is a form of genetic LCAT (lecithin-cholesterol acyltransferase) deficiency (see this term) characterized clinically by corneal opacifications, and biochemically by significantly reduced HDL cholesterol and partial LCAT enzyme deficiency. (Orphanet Rare Disease Ontology, Orphanet_79292)
Link: https://www.disgenet.org/browser/0/1/0/C0342895
